# cell communication involved in cardiac conduction (GO:0086065)

Organism: Homo sapiens
Source: miEAA, GO Annotations indirect mature

microRNAs (130):
- hsa-miR-1236-3p
- hsa-miR-1285-3p
- hsa-miR-1307-3p
- hsa-miR-1343-3p
- hsa-miR-138-2-3p
- hsa-miR-150-5p
- hsa-miR-181a-2-3p
- hsa-miR-193b-5p
- hsa-miR-1972
- hsa-miR-1976
- hsa-miR-214-5p
- hsa-miR-2355-5p
- hsa-miR-23a-5p
- hsa-miR-23b-5p
- hsa-miR-24-3p
- hsa-miR-2681-5p
- hsa-miR-26b-3p
- hsa-miR-3065-3p
- hsa-miR-3065-5p
- hsa-miR-3122
- hsa-miR-3182
- hsa-miR-3187-5p
- hsa-miR-34b-3p
- hsa-miR-3609
- hsa-miR-3613-3p
- hsa-miR-3692-3p
- hsa-miR-371a-5p
- hsa-miR-371b-5p
- hsa-miR-372-5p
- hsa-miR-373-5p
- hsa-miR-382-3p
- hsa-miR-383-3p
- hsa-miR-3913-5p
- hsa-miR-411-5p
- hsa-miR-421
- hsa-miR-4279
- hsa-miR-4284
- hsa-miR-4287
- hsa-miR-4427
- hsa-miR-4436b-5p
- hsa-miR-4469
- hsa-miR-4474-3p
- hsa-miR-450a-1-3p
- hsa-miR-4632-3p
- hsa-miR-4633-5p
- hsa-miR-4638-5p
- hsa-miR-4639-3p
- hsa-miR-4668-5p
- hsa-miR-4680-3p
- hsa-miR-4685-3p
- hsa-miR-4690-5p
- hsa-miR-4713-5p
- hsa-miR-4714-3p
- hsa-miR-4722-3p
- hsa-miR-4738-3p
- hsa-miR-4747-5p
- hsa-miR-4755-3p
- hsa-miR-4762-5p
- hsa-miR-4772-3p
- hsa-miR-4796-3p
- hsa-miR-498-5p
- hsa-miR-5001-3p
- hsa-miR-5009-3p
- hsa-miR-505-3p
- hsa-miR-510-3p
- hsa-miR-512-3p
- hsa-miR-513c-5p
- hsa-miR-514b-5p
- hsa-miR-5187-3p
- hsa-miR-5189-5p
- hsa-miR-5196-5p
- hsa-miR-520d-5p
- hsa-miR-524-5p
- hsa-miR-532-5p
- hsa-miR-548a-3p
- hsa-miR-548ae-3p
- hsa-miR-548ah-3p
- hsa-miR-548ah-5p
- hsa-miR-548aj-3p
- hsa-miR-548am-3p
- hsa-miR-548aq-3p
- hsa-miR-548ar-3p
- hsa-miR-548az-3p
- hsa-miR-548e-3p
- hsa-miR-548f-3p
- hsa-miR-548j-3p
- hsa-miR-548x-3p
- hsa-miR-552-3p
- hsa-miR-5571-5p
- hsa-miR-5582-3p
- hsa-miR-580-5p
- hsa-miR-605-5p
- hsa-miR-612
- hsa-miR-616-5p
- hsa-miR-619-5p
- hsa-miR-629-3p
- hsa-miR-6506-5p
- hsa-miR-6509-3p
- hsa-miR-6513-5p
- hsa-miR-6514-3p
- hsa-miR-654-3p
- hsa-miR-660-3p
- hsa-miR-6727-3p
- hsa-miR-6732-5p
- hsa-miR-6741-3p
- hsa-miR-6742-3p
- hsa-miR-6747-3p
- hsa-miR-6758-5p
- hsa-miR-6777-3p
- hsa-miR-6778-3p
- hsa-miR-6783-3p
- hsa-miR-6791-3p
- hsa-miR-6811-3p
- hsa-miR-6814-5p
- hsa-miR-6829-3p
- hsa-miR-6832-5p
- hsa-miR-6836-3p
- hsa-miR-6852-5p
- hsa-miR-6856-5p
- hsa-miR-6860
- hsa-miR-6867-3p
- hsa-miR-6890-3p
- hsa-miR-7113-3p
- hsa-miR-7153-3p
- hsa-miR-7159-5p
- hsa-miR-7977
- hsa-miR-877-3p
- hsa-miR-887-5p
- hsa-miR-939-3p
- hsa-miR-942-5p
